Organism: Mus musculus
Source: MSigDB 2026.2.Mm, BioCarta pathways

Members (8):
Gpx1, Gsr, Gss, Nfkb1, Rela, Sod1, Tnf, Xdh

Gene list: BIOCARTA_FREE_PATHWAY
Free Radical Induced Apoptosis. Oxidative stress is one factor that can trigger programmed cell death. Activated neutrophils responding to inflammatory stimulation produce reactive oxygen species like superoxide free radicals to kill invading bacteria, but these reactive oxygen species can also attack endothelial cells lining the vascular wall and trigger apoptosis. Endothelial cells also produce reactive oxygen species inside the cell that can contribute to oxidative stress and apoptosis, such as during reperfusion injury following ischemia. Superoxide dismutase (SOD) converts highly reactive and damaging superoxide free radicals to peroxides that are less reactive than superoxide but stimulate apoptosis. The glutathione (GSH) peptide reducing agent removes toxic metabolites and repairs damage created by reactive oxygen species. Glutathione peroxidase (GPx), for example, removes peroxides using glutathione as a reducing agent, and glutathione reductase (GSR) regenerates reduced glutathione. Inside the endothelial cell peroxide can be converted to hydroxyl ions in the presence of iron. Peroxides and hydroxyl radicals activate NF-kB and activate expression of inflammatory genes including adhesion molecules, TNF and IL-8. The apoptotic response of endothelial cells to oxidative stress may be involved in the development and progression of atherosclerosis.
